threonine-tRNA ligase activity
Xenopus tropicalis, Gene Ontology annotations

Catalysis of the reaction: ATP + L-threonine + tRNA(Thr) = AMP + diphosphate + L-threonyl-tRNA(Thr).

Identifier: GO:0004829
Synonyms: threonyl-tRNA synthetase activity
Parent terms: is a aminoacyl-tRNA ligase activity
Aspect: molecular function
Evidence codes: IBA biological aspect of ancestor; IEA electronic annotation; ISS sequence or structural similarity

Genes annotated directly (3):
- tars1 (threonyl-tRNA synthetase 1): enables, IEA; IBA
- tars2 (threonyl-tRNA synthetase 2, mitochondrial): enables, IEA; IBA
- tars3 (threonyl-tRNA synthetase 3): enables, IEA; ISS; IBA
